Gene list: Liver-L1-Endothelial
Species: Homo sapiens
Database: Enrichr library Azimuth 2023
Set type: marker genes of a cell type
Resource: https://azimuth.hubmapconsortium.org/

Genes (9):
- AKAP12 (A-kinase anchoring protein 12)
- CLEC4G (C-type lectin domain family 4 member G)
- CRHBP (corticotropin releasing hormone binding protein)
- DNASE1L3 (deoxyribonuclease 1L3)
- FCN2 (ficolin 2)
- ID1 (inhibitor of DNA binding 1)
- IFI27 (interferon alpha inducible protein 27)
- IGFBP7 (insulin like growth factor binding protein 7)
- LIFR (LIF receptor subunit alpha)
